Organism: Homo sapiens
Source: Rat Genome Database Pathway Ontology annotations
Evidence codes: EXP inferred from experiment

Genes annotated directly: EXP from SMPDB (13):
AGPAT1 AKR1B1 ALDH3A1 DGKA GK GLYCTK GPAM GPD1 GPD2 LIPC LPL PLPP1 PLPP2

Pathway: glycerol kinase deficiency pathway
A rare metabolic disease due to alterations in the glycerol metabolic pathway resulting from defects in the glycerol kinase enzyme.
Identifier: PW:0002018
Synonyms: GK deficiency pathway; GKD pathway; hyperglycerolemia disease pathway; hyperglycerolemia pathway
Parent terms: is a inborn error of carbohydrate metabolism pathway
